hsa-miR-4429
Homo sapiens, ENCORI (starBase), predicted sites supported by Argonaute CLIP-seq

Targets (1225):
ARID5B, SAR1B, CABLES2, ANKS1A, DCUN1D1, TUBA1B, GOLGA3, RAB11FIP2, XBP1, BNIP3L, ZNF146, SLC4A7, SDC4, HSPH1, ARL8B, CLOCK, LAPTM4A, QKI, HECA, XIAP, OAZ2, AC110275.1, RBBP5, HIC1, SESTD1,
HIPK1, SFRP1, DDI2, KDM5A, GPHN, HNRNPC, PLAGL2, SET, HELZ, RAB21, RAB8A, DPYSL3, GNAI2, RBFOX2, SNTB1, MAVS, AL592490.1, RNF138, SREK1, RNF144A, FAM107B, DCUN1D4, DAB2, RELT, ZNF264,
NCOA1, EGFR, KLF7, PPA1, TRIP11, GLRX5, EYA3, SWAP70, EREG, ARHGEF12, TK2, MINDY2, ITGB5, RAC1, NEXMIF, TMTC3, EPN2, PDXK, FAM91A1, AC091167.2, HIF1AN, STC1, CERS6, PTPRK, CAB39,
SPTSSA, PDS5A, HNRNPH2, PKN2, MXI1, NFIA, MAX, KBTBD6, TET2, TMEM256, ZCCHC8, SDHA, PPP1CB, CASP2, RAB3IP, ITPRIPL2, ARHGAP5, CD74, PCDHA1, CPEB2, YWHAG, ZNF704, DARS2, TRAF7, TPD52,
CD93, SPTLC2, SNTB2, PDSS1, BLCAP, NDUFA10, RP2, SLITRK3, MTDH, ATP8A1, ZFP1, NAA30, ZDHHC9, PCDHA12, MIPOL1, TGFBR1, GGA3, RECK, PIP5K1A, CSRNP3, SLC10A3, NR4A3, HELLS, ZNF107, TNKS2,
ZNF462, ZNF207, PCSK6, SFT2D1, UBE2W, TFRC, TMED8, LONRF2, MXD1, FANCF, YIPF6, LRP11, CALD1, GPCPD1, KLHL23, TIPARP, PRKAG2, TP53INP1, RBM7, JAM3, DLG1, VCPIP1, ABLIM1, SYT1, LUC7L,
SMAD4, ITCH, NFKB1, HIVEP2, MBNL3, LEMD3, LYN, PCDHAC2, TRAP1, ERN1, DR1, ZFP91, ZMAT3, GTPBP2, SCFD1, KMT2E, FUT4, STARD4, TRIM33, ATG14, MLF1, PCNP, STK26, H2AZ2, MDK,
CNKSR3, AC073610.1, PHF6, NECTIN3, BAG4, KAT6A, ZFHX3, VMA21, ZC3H7B, PCGF3, RASA2, MYSM1, CELSR2, PHF13, NAMPT, SRSF11, NAA20, MAT2A, ATL3, GNA13, STAMBP, CELF1, PUM2, MAPK1IP1L, AC073508.2,
PTBP3, COPS7B, UBA6, FNTA, NAP1L1, ZMAT1, RLIM, FBXO33, TRIM52, MAN1A1, KIAA0408, KANK1, ALKBH5, CCN1, C8orf88, SLC16A1, SP100, PDLIM5, C5orf22, SERINC3, CTPS1, CNOT6, UNKL, MAP3K2, IGF1R,
SNED1, HACD3, BMPR1A, TPM4, TMEM47, FUS, PRR14L, ARMCX2, TEAD1, OSBPL3, RAB2A, CREBZF, TFDP2, ETF1, GOLM1, ATP2B1, LPL, ZNF652, PCDHAC1, WNK1, PABPC4L, SMARCE1, GHITM, PEAK1, FGF2,
UBR3, AHR, MGRN1, GAS2L3, ASPH, HP1BP3, RNF217, SLC71A1, ZBTB37, IREB2, PPP4R3B, CANX, RAD23B, CBL, SH2B3, POLR1B, SMARCA1, B3GALNT2, BAG5, BEND4, MEF2C, TTC5, STX3, GTPBP8, SP1,
JMY, THUMPD3, SLC2A13, IPO7, PBX3, BTBD3, GABRA1, CYTH1, FBXO28, MAP3K4, CKAP5, RAPH1, JAK3, SYT11, ETFA, BLOC1S5-TXNDC5, ZNF507, UBE2V2, MORC3, NPHP3-ACAD11, MAPK9, PRDM1, RAB11A, UBE2D1, RIF1,
AZIN1, SHTN1, RIT1, PPP2CA, BBX, EGR3, TOMM70, SMIM15, MYL12B, FAM199X, ADAM10, AKT3, YPEL2, SH3GLB1, EXOC7, GPR180, SHMT1, TRIM59, ETNK1, CORO1C, DESI2, BMPR2, SUGT1, RARG, ZMYM5,
SLC35B4, PCDHA8, ANGEL1, KANK2, OTUD1, ZFHX4, YOD1, ABHD13, CDK6, TMEM43, CD109, ARL5B, VPS36, PDZD8, BRI3BP, MRPL35, GPM6B, ATP2A2, NKX2-4, HIPK3, PLAG1, CSDE1, RAD51AP1, WASF2, NGRN,
MATCAP2, PCDHA5, XPNPEP3, PRP4K, APC, THUMPD1, TBC1D20, CMPK1, FAM217B, NUCKS1, CNOT7, SFXN1, CNKSR2, KCNAB2, RAP2A, RGS5, OSTC, RAP2B, ZNF730, GTF2A1, LMO3, MAP1B, NAP1L5, FHIP2A, TAF7,
CMTR2, CRKL, HERPUD1, GALNT10, TMEM39A, RGCC, RAP2C, CA12, APTX, ACTR2, ATP5IF1, PALS1, SOD2, SIX1, PDCD4, ACAP2, ENOSF1, ACBD3, MEGF9, NDUFS1, GSPT1, FZD3, VPS4B, SOX9, TTBK2,
E2F3, SEPTIN2, TMOD3, ZNF280B, PAK1, MRPS10, MTO1, EPHA4, ZNF33A, NABP1, PCDH20, EIF4E, SNRPN, TRIM2, CCDC71L, RAPGEFL1, N4BP1, TMEM9B, BAHD1, WLS, SRGAP2, WNT9A, CALCRL, FXR1, NPC1,
RNF20, POU2F1, NIPA1, HOXA10, MAP3K7, RAD18, S1PR1, PHC3, TMEM256-PLSCR3, TPM1, GOLPH3, CDCA7, SCOC, RBM12, CDV3, POU3F2, DCP2, RUNX1, GXYLT1, EIF2B1, MLLT3, PRKAA2, KIF26A, LNPK, GMCL1,
MAP3K1, SASH1, PPP1R12A, MIER3, ATP6V1A, REV3L, SARAF, GPRIN3, LIFR, PPM1H, RBMS2, RNF141, PIBF1, MYO6, FSTL1, SUZ12, SEPTIN6, TNPO1, TSC22D3, YTHDF3, MBD2, MDM2, TMED7, TARDBP, BMP2K,
CYLD, NONO, WIPF2, GPRC5B, KLHL36, RAB14, GPM6A, TCF4, BMP6, C12orf76, RREB1, GARRE1, KIAA1549, PPP3R1, CCNT1, MRTO4, CALU, TRIM8, VDAC1, PCDHA6, PCDHA7, ITSN2, SETX, PCDHA11, PRKCB,
PPHLN1, POLE4, SRPRA, EMB, RHOBTB3, MTF2, PBRM1, CXCL12, ADGRL3, FNIP1, TDG, TNS1, CEP97, PIKFYVE, AK2, TMEM192, SECISBP2L, CDK17, TENT4B, DUS4L-BCAP29, SLK, AC097634.4, SLC26A2, TMEM106B, GMFB,
NEBL, RAB10, IL1RAP, GCNT4, FTL, AGFG1, SMOC1, ZIC2, STK24, LRRFIP1, MOSPD2, ZFP36L1, SNX4, ARK2N, SUSD6, TEX261, ARIH1, ANKRD52, NAPB, CBX5, RSBN1L, PTEN, GNAI1, NCOR1, ENTPD4,
BTG1, AC021087.5, BAZ1A, GTF3C4, CHIC1, PCDHA2, HECTD1, TRIM14, MAGI1, MECP2, FZD5, E2F7, KRIT1, NR1D2, KPNB1, SERBP1, STAG2, FOXJ3, ELK4, LSM11, JMJD1C, SLC44A1, SON, TRRAP, ARID2,
HSF2, CDK13, AL355312.5, CDCA3, RBPJ, TASOR2, NFATC2IP, CCSER2, ZBTB33, AUTS2, LZTFL1, LBR, DAG1, AP3M1, RASA1, JPT2, CCDC117, HNRNPLL, SOX4, CTNNB1, ZBTB10, KLF3, MYOF, BACH2, GOLGA1,
GLUD1, USP25, USP6NL, HIPK2, ZC3H11A, KPNA6, NUDT5, PAN3, XPO7, SERTAD2, UBE2H, KLHL15, CREB1, CAVIN1, TDP1, RORA, GNPDA2, UBE2Z, MAPK8IP3, MAST4, DIAPH1, DBNL, MTCL2, QSER1, ZNF566,
PLCXD3, NHLRC2, KIAA1958, SMAP1, PRRG1, INO80D, NUFIP2, TUSC3, PPP6C, PPTC7, FEM1B, GPALPP1, CD47, SEC62, PRTFDC1, STOM, SMG1, ARPC5, GPD2, POLE3, ARPP19, ADSS2, NAB1, ESYT2, MIDEAS,
PREX2, MYRF, BCL11B, LUC7L2, OGT, PLAGL1, MED21, GNPDA1, CNBP, MOSMO, LIN28A, C5orf24, PRR13, USP46, AGO1, CREBRF, ARNT, NSMF, WSB1, ZBTB7A, SUB1, FOXP1, AFF4, MBD1, TNFRSF21,
EPC2, POGK, ERBIN, LAMP2, ZBTB38, SEC16A, CGN, SEPTIN10, ENAH, CSNK1E, MMP16, ZBED6, TSC22D4, MTAP, SPCS2, FRMD6, MTX3, SHCBP1, PRKDC, YWHAZ, RMDN3, ARF1, ATXN1, PSMD11, RACGAP1,
SLC16A6, DDX54, GOLGA4, SMURF2, GNG12, UFM1, SNX30, EIF4B, RETREG3, HNRNPA2B1, DCAF12, DNAJC24, ARL10, CYRIB, CCND2, WAC, SEC24D, MAGT1, TRIM24, AC244197.3, PANX1, ARHGAP31, MRPL11, ITGA1, KIF23,
SLC9A2, PNRC2, KLF12, DNAJB14, ANKRD40, RBMS1, KIAA1549L, TMEM245, ANTXR1, FRS2, PTGFRN, RSF1, IGF2BP1, ETS1, FBXL5, TRIM36, AC000120.3, PPM1B, HEATR6, SMARCC1, CHEK1, GOPC, CLK1, EEA1, CEP85,
RNF185, PAPOLA, ASF1A, PANK3, ANKRD17, ZNF484, CALM3, ACSL3, UBE2B, SS18, RANBP2, UBR1, TXNIP, MRFAP1, MINDY3, BICD2, ZHX1, ATF1, TUBA1A, TNKS, EBAG9, PURB, RCN2, PIK3R1, USP14,
PALLD, IL6R, TNRC6C, ENTPD1, STK40, PCDHA4, SESN3, NF1, PDS5B, ZC3H12C, TANC2, NEMP1, CAPRIN1, ZBTB44, ANO6, SLC5A3, FLT1, ILF3, RRM2B, SMNDC1, AC073612.1, MIB1, CSNK1G3, CNOT6L, ARF3,
CERT1, CYP1B1, TSPAN3, ERG, PPP2R2C, CTDNEP1, RIMS4, APH1B, RO60, DPYSL2, FLRT3, FBXO45, HMGB1, MIER1, SIAH2, IDS, CCR7, PFN1, THBD, SRSF6, NIPA2, WTAP, RHOG, KPNA3, MON2,
STOX2, BROX, SMARCA2, DPP8, LIMCH1, IL6ST, ZNRD2, NIP7, MBD4, SYTL4, PSMD7, U2SURP, YWHAE, CCNC, KRR1, TAOK1, RC3H2, NDRG3, NBN, RMND5A, PIGN, FLNC, MPZL2, CLASP1, NUDT15,
MCL1, VHL, ARRDC3, AK4, NR3C1, BCAT1, GNAQ, CTDSP2, CAMSAP2, ANKRD13C, MAP3K20, EOGT, SH3GL1, PCMTD1, SPOPL, TGOLN2, TTLL7, TRIM41, PSD3, SEMA3C, CMTM4, SPRED1, TSPAN5, SPIN4, BCAP29,
SUPT16H, UGCG, STK4, RBM26, MED28, HOXD1, LATS1, TXLNA, ARMCX3, SLC6A6, DDX3X, FKBP5, FYTTD1, WDTC1, AKAP11, MZT1, CRK, PTPRG, RRP1B, GPHRA, MASTL, SYNCRIP, GRIA1, CFL2, ZNF257,
PCBP2, SOS2, AGPS, UBE2E2, CPEB1, XIRP1, C2CD2L, FOXN3, UHMK1, HHIP, MRPL49, NUP160, KLHL20, ZRANB2, PDXDC1, AC118553.2, EDIL3, LCOR, TMEM123, CELF2, SGPL1, GABPB2, PNN, PRKAB2, NOLC1,
HLTF, EMILIN2, SIN3A, HNRNPF, SLC2A4RG, DBN1, ZNF267, YWHAQ, MIMS2, PTPRB, TM4SF4, PLSCR3, SDHD, CISD1, ATP13A3, LNPEP, DNAJA2, KMT5B, PHF2, NFAT5, CBX3, CREB5, SLC7A11, PLK2, SYNGR2,
RCOR1, SLC46A1, TNRC6A, PCGF5, ZNF138, RAB23, TMEM268, CACNB4, DCK, PCDHA3, ZNF281, SGMS2, REEP3, GNS, CUTC, CDC42BPA, SAMD4A, CDC50A, XPO1, DIP2A, ARFIP1, SPCS3, GIT2, CEP350, ACSL4,
RC3H1, VLDLR, LDB3, HSPA4, CCDC47, GOLT1B, STEAP2, CARNMT1, RBM5, TRAPPC8, PCDHA10, NIN, ADIPOR1, SLC25A36, CUX1, NUP54, ULK1, NR4A2, C5orf15, CCNL2, EXD2, ZMYM4, C1orf21, DUSP16, SSR1,
PYGO2, TMEM167B, BMI1, SOCS4, EPM2AIP1, UBN2, SORL1, TMPO, RASAL2, SOBP, ABCA5, DIP2C, ANKFY1, ZBTB40, DCP1A, RBBP6, CPEB3, PRTG, IGF2BP3, SELENOF, VPS37B, SNX16, TIMP3, RPS6KA3, IRF2,
PBX1, ZNF493, KPNA1, CCDC50, SGMS1, KMT2C, LANCL1, FNIP2, GLRA3, C21orf91, GCNT2, CPSF6, RUNX1T1, ELL2, AHCYL1, SLC39A10, SEL1L, KIAA1671, ATP11A, ATXN1L, RIOK3, MYEF2, DHX15, JADE1, KDM1B,
NR2C2, TMX4, ONECUT2, PDE8B, RAI2, LGALS8, RALGPS2, PDGFA, ANP32E, SRGAP1, GLCCI1, DLD, SERTAD4, RAB3GAP2, ATRX, DCTN4, DMXL1, RUFY2, AL096711.2, IPO5, SRSF7, WRNIP1, TSC1, ZCCHC2, HS2ST1,
TMEM144, UAP1, TTC28, ITGB1, CRIM1, DYRK2, ZSWIM6, FKBP1A, MYL12A, SLC8A1, DCBLD2, PFKFB3, MSANTD4, TOM1L1, SMIM13, GLS, ADH5, USP12, CEMIP2, CYTH3, SRP19, FOXC1, CHURC1, WDR1, ZHX3,
DSCC1, BMAL1, FBXO42, FAM89A, TOR1AIP2, ALG8, KBTBD2, FBXW11, SEMA3A, NEK7, FAIM2, SLFN5, TMEM64, NELL2, TRIO, KRAS, WWTR1, SEMA6A, CAST, TENT5A, CDH1, SMAD5, MUL1, RAD21, MSRB3,
POGZ, TASOR, PCDHA9, KIF14, RBMXL1, HEY1, NRN1, FAABTP, TAF5, SCYL2, FAT1, E2F1, ATE1, DNAJB9, TXNDC5, AEN, TMEM167A, SNAP47, UBXN4, TNRC6B, SEC22C, CREB3L2, YES1, PHACTR2, CGGBP1,
PCNX4, ZBTB34, MRPS25, PCDHA13, GFPT1, FAF2, RAP1A, RSBN1, COL4A1, MAFG, METAP2, RSL1D1, CTSB, ZNF805, SERPING1, TBC1D4, SLC25A14, NFATC3, RASSF8, MAPRE2, NPAS2, ATP9A, VIM, GPR107, MPZL3,
TENT5C, ACOT7, OLA1, SKAP2, LIN7C, FIGN, DAZAP1, HNRNPH1, PRKAR1A, MAPK1, PURA, ABCC5, TRIAP1, RBFOX1, GPD1L, PALM2AKAP2, KITLG, RIMOC1, TMED10, NCOA3, MKLN1, CPD, ZFYVE16, ASF1B, ESM1,
UBE2D3, ZNF280C, FMR1, NXT2, TBL1XR1, LRATD2, AIMP1, ETV1, MSI2, TPBG, IQGAP1, MEX3B, CD59, CXCL5, YWHAH, NKAIN2, PARD3B, ZNF22, ING5, CSNK1A1, TOX4, RAB3D, BHLHE40, MBIP, NCK1
